GO term: regulation of ubiquitin-dependent protein catabolic process
Species: Gallus gallus
Database: Gene Ontology annotations
Description: Any process that modulates the frequency, rate or extent of ubiquitin-dependent protein catabolic process.
Identifier: GO:2000058
Synonyms: regulation of protein ubiquitination during ubiquitin-dependent protein breakdown; regulation of protein ubiquitination during ubiquitin-dependent protein catabolism; regulation of protein ubiquitination during ubiquitin-dependent protein degradation; regulation of protein ubiquitinylation during ubiquitin-dependent protein catabolic process; regulation of protein ubiquitinylation during ubiquitin-dependent protein catabolism; regulation of protein ubiquitylation during ubiquitin-dependent protein catabolic process
Parent terms: is a regulation of protein catabolic process
Regulates: regulates ubiquitin-dependent protein catabolic process
Child terms with annotated genes: regulation of proteasomal ubiquitin-dependent protein catabolic process (65); negative regulation of ubiquitin-dependent protein catabolic process (27); positive regulation of ubiquitin-dependent protein catabolic process (54)
Aspect: biological process
Evidence codes: IBA biological aspect of ancestor; IEA electronic annotation

Genes annotated directly (2):
- UBE3A (ubiquitin protein ligase E3A): involved in, IBA; IEA
- NUB1 (negative regulator of ubiquitin like proteins 1): involved in, IBA

Genes annotated directly: involved in, IEA (4):
L3MBTL1, L3MBTL3, LATS1, PTK2B

Further genes annotated to more specific terms (80):
- FBXW7 (F-box and WD repeat domain containing 7)
- DDA1 (DET1 and DDB1 associated 1)
- RCHY1 (ring finger and CHY zinc finger domain containing 1)
- PLK3 (polo like kinase 3)
- RPS7 (ribosomal protein S7)
- HSP90AB1 (heat shock protein 90 alpha family class B member 1)
- WDR20 (WD repeat domain 20)
- PSEN1 (presenilin 1)
- TLK2 (tousled-like kinase 2)
- PAQR3 (progestin and adipoQ receptor family member 3)
- RFWD2 (ring finger and WD repeat domain 2)
- RACK1 (receptor for activated C kinase 1)
- N4BP1 (NEDD4 binding protein 1)
- USP38 (ubiquitin specific peptidase 38)
- DET1 (de-etiolated homolog 1 (Arabidopsis))
- COMMD1 (copper metabolism domain containing 1)
- TRIB1 (tribbles pseudokinase 1)
- MTOR (mechanistic target of rapamycin)
- CSNK1E (casein kinase 1 epsilon)
- PSMD10 (proteasome 26S subunit, non-ATPase 10)
- PLK1 (polo like kinase 1)
- BAG5 (BAG cochaperone 5)
- KLHL40 (kelch like family member 40)
- SOCS5 (suppressor of cytokine signaling 5)
- CLU (clusterin)
- TTC36 (tetratricopeptide repeat domain 36)
- USP14 (ubiquitin specific peptidase 14)
- FBXW8 (F-box and WD repeat domain containing 8)
- CSNK1D (casein kinase 1 delta)
- GLMN (glomulin, FKBP associated protein)
- UBQLN4 (ubiquilin 4)
- WAC (WW domain containing adaptor with coiled-coil)
- LOC419074 (F-box/WD repeat-containing protein 7)
- RPL23 (ribosomal protein L23)
- SOCS4 (suppressor of cytokine signaling 4)
- USP5 (ubiquitin specific peptidase 5)
- CSNK2A2 (casein kinase 2 alpha 2)
- STYX (serine/threonine/tyrosine interacting protein)
- PRICKLE1 (prickle planar cell polarity protein 1)
- RBX1 (ring-box 1)
- FZR1 (fizzy/cell division cycle 20 related 1)
- HERPUD1 (homocysteine inducible ER protein with ubiquitin like domain 1)
- DDRGK1 (DDRGK domain containing 1)
- EGF (epidermal growth factor)
- BCAP29 (B-cell receptor associated protein 29)
- PABIR2 (family with sequence similarity 122A)
- TRAF7 (TNF receptor associated factor 7)
- SIRT1 (sirtuin 1)
- GNA12 (G protein subunit alpha 12)
- HIPK2 (homeodomain interacting protein kinase 2)
- LAPTM5 (lysosomal protein transmembrane 5)
- RAD23A (RAD23 homolog A, nucleotide excision repair protein)
- PTEN (phosphatase and tensin homolog)
- CDC20B (cell division cycle 20B)
- STUB1 (STIP1 homology and U-box containing protein 1)
- ZER1 (zyg-11 related cell cycle regulator)
- OGT (O-linked N-acetylglucosamine (GlcNAc) transferase)
- TAF9 (TATA-box binding protein associated factor 9)
- LRRK2 (leucine rich repeat kinase 2)
- XPO1 (exportin 1)
- AXIN2 (axin 2)
- RPL5 (ribosomal protein L5)
- CCDC6 (coiled-coil domain containing 6)
- DAB2 (DAB adaptor protein 2)
- GLTSCR2 (glioma tumor suppressor candidate region gene 2)
- SH3RF2 (SH3 domain containing ring finger 2)
- RAD23B (RAD23 homolog B, nucleotide excision repair protein)
- KAT2A (lysine acetyltransferase 2A)
- PARK2 (parkin RBR E3 ubiquitin protein ligase)
- PABIR1 (PABIR family member 3)
- DVL1 (dishevelled segment polarity protein 1)
- CBFA2T3 (CBFA2/RUNX1 translocation partner 3)
- GIPC1 (GIPC PDZ domain containing family member 1)
- RNF139 (ring finger protein 139)
- MDM2 (MDM2 proto-oncogene)
- MAP1A (microtubule associated protein 1A)
- AXIN1 (axin 1)
- KAT2B (lysine acetyltransferase 2B)
- SIRT2 (sirtuin 2)
- PHF20L1 (PHD finger protein 20 like 1)
